GO term: 4-alpha-hydroxytetrahydrobiopterin dehydratase activity
Species: Saccharomyces cerevisiae S288C
Database: Gene Ontology annotations
Description: Catalysis of the reaction: (6R)-6-(L-erythro-1,2-dihydroxypropyl)-5,6,7,8-tetrahydro-4a-hydroxypterin = (6R)-6-(L-erythro-1,2-dihydroxypropyl)-7,8-dihydro-6H-pterin + H2O.
Identifier: GO:0008124
Synonyms: 4a-hydroxytetrahydrobiopterin dehydratase activity; pterin-4-alpha-carbinolamine dehydratase activity; pterin-4a-carbinolamine dehydratase activity
Parent terms: is a hydro-lyase activity
Aspect: molecular function
Evidence codes: IEA electronic annotation

Genes annotated directly (1):
- MCO14 (4a-hydroxytetrahydrobiopterin dehydratase): enables, IEA
